GO term: MyD88-dependent toll-like receptor signaling pathway
Species: Macaca mulatta
Database: Gene Ontology annotations
Description: A toll-like receptor signaling pathway in which the MyD88 adaptor molecule mediates transduction of the signal. Toll-like receptors directly bind pattern motifs from a variety of microbial sources to initiate an innate immune response.
Identifier: GO:0002755
Synonyms: MyD88-dependent TLR signaling pathway; MyD88-dependent toll-like receptor signalling pathway
Parent terms: is a toll-like receptor signaling pathway
Aspect: biological process
Evidence codes: IBA biological aspect of ancestor; IEA electronic annotation

Genes annotated directly (4):
- MYD88 (MYD88 innate immune signal transduction adaptor): involved in, IEA
- TLR4 (toll like receptor 4): involved in, IBA; IEA
- TLR6 (toll like receptor 6): involved in, IEA
- TLR9 (toll like receptor 9): involved in, IEA
